Compound: PD-159913
Species: Homo sapiens
Database: Probes & Drugs

Targets (7):
- GRIN3A (glutamate ionotropic receptor NMDA type subunit 3A): biochemical pActivity 7.88
- GRIN2C (glutamate ionotropic receptor NMDA type subunit 2C): biochemical pActivity 7.88
- GRIN2A (glutamate ionotropic receptor NMDA type subunit 2A): biochemical pActivity 7.88
- GRIN2D (glutamate ionotropic receptor NMDA type subunit 2D): biochemical pActivity 7.88
- GRIN1 (glutamate ionotropic receptor NMDA type subunit 1): biochemical pActivity 7.88
- GRIN2B (glutamate ionotropic receptor NMDA type subunit 2B): biochemical pActivity 7.88
- GRIN3B (glutamate ionotropic receptor NMDA type subunit 3B): biochemical pActivity 7.88
